Gene set: signal recognition particle binding
Species: Homo sapiens
Database: Harmonizome dataset GO Molecular Function Annotations 2025
Description: Interacting selectively and non-covalently with the signal recognition particle. (Gene Ontology, GO_0005047)
Link: http://amigo.geneontology.org/amigo/term/GO:0005047
Set type: molecular function
Association: gene-molecular function associations from curated gene annotations
Measurement: association by literature curation

Genes (8):
- RHBDD2 (rhomboid domain containing 2)
- SRP9 (signal recognition particle 9)
- DERL2 (derlin 2)
- DERL1 (derlin 1)
- DERL3 (derlin 3)
- SRP72 (signal recognition particle 72)
- SRP68 (signal recognition particle 68)
- SRPRA (SRP receptor subunit alpha)
